Relations of Saccharomyces cerevisiae ATP5 in curated interaction databases, through Pathway Commons

ATP5 interacts with COX20 (BioGRID) [PMID 27550809]; MSS51 (BioGRID) [PMID 27030670]; NAB2 (BioGRID) [PMID 19840948]; SSA1 (IntAct) [PMID 23217712]; SSA2 (IntAct) [PMID 16429126].